# hsa-miR-191-5p (part 3 of 3)

Organism: Homo sapiens
Source: DIANA-TarBase v9

Targets supported by HITS-CLIP, PAR-CLIP, qCLASH, continued:
RPS6, SDC4, SEL1L, SF3B4, SGPP2, SLC25A4, SLC7A5, SMARCA5, TASOR2, TBC1D13, TCF7L2, TJP1, TM9SF3, TMEM131, TMEM178B, TRRAP, UBR5, UBXN4, USP31, XPO7, ZCCHC14

Targets supported by HITS-CLIP, RIP-Seq (50):
- ABCB6 (ATP binding cassette subfamily B member 6 (LAN blood group))
- ABHD3 (abhydrolase domain containing 3, phospholipase)
- ANKRD10 (ankyrin repeat domain 10)
- ARK2N (arkadia (RNF111) N-terminal like PKA signaling regulator 2N)
- ATP6V0E1 (ATPase H+ transporting V0 subunit e1)
- CCDC127 (coiled-coil domain containing 127)
- CDK17 (cyclin dependent kinase 17)
- CLEC16A (C-type lectin domain containing 16A)
- DCTN2 (dynactin subunit 2)
- DHX40 (DEAH-box helicase 40)
- EIF1B (eukaryotic translation initiation factor 1B)
- ERCC3 (ERCC excision repair 3, TFIIH core complex helicase subunit)
- EXOC4 (exocyst complex component 4)
- FUBP3 (far upstream element binding protein 3)
- FYN (FYN proto-oncogene, Src family tyrosine kinase)
- GLUD1 (glutamate dehydrogenase 1)
- GORAB (golgin, RAB6 interacting)
- GPHRA (golgi pH regulator A)
- GPHRB (golgi pH regulator B)
- HEATR1 (HEAT repeat containing 1)
- ID1 (inhibitor of DNA binding 1)
- LDHA (lactate dehydrogenase A)
- MPST (mercaptopyruvate sulfurtransferase)
- MRPS18A (mitochondrial ribosomal protein S18A)
- NES (nestin)
- NOAZFP (nucleolar atypical zinc finger)
- NSMAF (neutral sphingomyelinase activation associated factor)
- NUP133 (nucleoporin 133)
- OCRL (OCRL inositol polyphosphate-5-phosphatase)
- PIK3C3 (phosphatidylinositol 3-kinase catalytic subunit type 3)
- PODXL (podocalyxin like)
- PRPF39 (pre-mRNA processing factor 39)
- RPS6KA3 (ribosomal protein S6 kinase A3)
- RSU1 (Ras suppressor protein 1)
- SCFD2 (sec1 family domain containing 2)
- SCHIP1 (schwannomin interacting protein 1)
- SEC11A (SEC11 homolog A, signal peptidase complex subunit)
- SGPP1 (sphingosine-1-phosphate phosphatase 1)
- SIPA1L1 (signal induced proliferation associated 1 like 1)
- SNX2 (sorting nexin 2)
- TAGLN2 (transgelin 2)
- TBPL1 (TATA-box binding protein like 1)
- TGIF2 (TGFB induced factor homeobox 2)
- TRAK2 (trafficking kinesin protein 2)
- TSEN2 (tRNA splicing endonuclease subunit 2)
- USP14 (ubiquitin specific peptidase 14)
- VPS72 (vacuolar protein sorting 72 homolog)
- VRK3 (VRK serine/threonine kinase 3)
- VTI1B (vesicle transport through interaction with t-SNAREs 1B)
- WDR77 (WD repeat domain 77)

Targets supported by HITS-CLIP, RIP-Seq, RNA-Seq (7):
- BCL2L2-PABPN1 (BCL2L2-PABPN1 readthrough)
- RIDA (reactive intermediate imine deaminase A)
- HLTF (helicase like transcription factor)
- ORC3 (origin recognition complex subunit 3)
- TMEM38B (transmembrane protein 38B)
- TIMCC (TIM double twin CX3C motif chaperone)
- DUSP3 (dual specificity phosphatase 3)

Targets supported by HITS-CLIP, RNA-Seq (7):
ARMCX2, C5orf15, CETN2, SLC25A24, SMYD3, SNX6, UFM1

Targets supported by HITS-CLIP, RNA-Seq, qCLASH (1):
RARS1

Targets supported by HITS-CLIP, qCLASH (33):
- ALCAM (activated leukocyte cell adhesion molecule)
- ATRN (attractin)
- CASTOR2 (cytosolic arginine sensor for mTORC1 subunit 2)
- CHIC1 (cysteine rich hydrophobic domain 1)
- CHMP4B (charged multivesicular body protein 4B)
- CRAMP1 (cramped chromatin regulator 1)
- CTC1 (CST telomere replication complex component 1)
- DCUN1D1 (defective in cullin neddylation 1 domain containing 1)
- DYRK2 (dual specificity tyrosine phosphorylation regulated kinase 2)
- FGF2 (fibroblast growth factor 2)
- GRAMD2B (GRAM domain containing 2B)
- GRK3 (G protein-coupled receptor kinase 3)
- HOXA13 (homeobox A13)
- ITGB3 (integrin subunit beta 3)
- LEPROT (leptin receptor overlapping transcript)
- LSM14B (LSM family member 14B)
- LSM4 (LSM4 homolog, U6 small nuclear RNA and mRNA degradation associated)
- MAML1 (mastermind like transcriptional coactivator 1)
- MED25 (mediator complex subunit 25)
- MFSD8 (major facilitator superfamily domain containing 8)
- NAV2 (neuron navigator 2)
- NCAPG (non-SMC condensin I complex subunit G)
- NFE2L1 (NFE2 like bZIP transcription factor 1)
- PCMTD1 (protein-L-isoaspartate (D-aspartate) O-methyltransferase domain containing 1)
- RBBP4 (RB binding protein 4, chromatin remodeling factor)
- RPL13A (ribosomal protein L13a)
- SHOX2 (SHOX homeobox 2)
- SLK (STE20 like kinase)
- SPIDR (scaffold protein involved in DNA repair)
- STRN (striatin)
- TSLIG3A (tRNA splicing ligase complex subunit 3A)
- VPS13C (vacuolar protein sorting 13 homolog C)
- YRDC (yrdC N6-threonylcarbamoyltransferase domain containing)

Targets supported by Luciferase Reporter Assay (2):
IL1A, SLC16A2

Targets supported by Microarrays (641):
ABCC6, ABCF3, ABCG5, ABTB2, ACBD5, ACHE, ACOX3, ACP1, ACSL1, ACSL5, ACTR3C, ACTR5, ADAM17, ADAM32, ADM, ADORA2B, AFG2B, AGER, AGO3, AHR, AKAP8, AKAP8L, AKTIP, ALKBH1, ALLC,
ANAPC5, ANAPC7, ANGPTL2, ANKRD16, ANKRD28, ANXA3, AP3S1, AQP3, AREG, ARFGAP1, ARG2, ARIH2, ARL4D, ARPC3, ART4, ASCC1, AVEN, AVIL, B3GALT4, BAAT, BCDIN3D, BECN1, BEND7, BEST1, BHLHA15,
BMERB1, BMF, BOD1, BPNT1, BRD8, BRD9, BRF2, BRPF1, BYSL, C11orf96, C1orf105, C1orf162, CABLES1, CAMK2D, CARD10, CARMIL2, CARS1, CASP10, CATSPERD, CCDC117, CCDC142, CCDC17, CCL20, CCN2, CCNB1IP1,
CCNC, CCNJL, CCT3, CD22, CD226, CD79A, CDA, CDC14A, CDC25C, CDC26, CDC6, CDHR2, CDK11B, CDK7, CDKL4, CDKN1A, CDKN2AIP, CDKN3, CEBPG, CELSR3, CENPBD1P, CENPN, CERT1, CFAP141, CFAP251,
CFAP298, CFAP97D1, CHAC1, CHDH, CHFR, CHML, CHMP4C, CHMP5, CHRM4, CLASRP, CLCF1, CLDN1, CLDN6, CLIP4, CLK2, CLK4, CLTCL1, CMTR1, CNEP1R1, CNKSR3, COG4, COMMD2, COP1, COPS2, COPS3,
COPS5, COQ10B, COX18, CRABP2, CRCP, CRY1, CRYBG2, CSGALNACT2, CSRNP1, CTH, CTRL, CUL9, CWF19L1, CXADR, CYB5D1, CYP1A1, CYTH1, DAGLA, DBR1, DCAF4, DCAF5, DCUN1D2, DDIT3, DDX19B, DDX28,
DDX55, DENND3, DGKD, DHX35, DHX8, DLEU1, DLG4, DLG5, DLL1, DLL4, DMPK, DNAAF2, DNAJA3, DNAJB5, DPM1, DRC4, DRG1, DUS2, DUSP1, DUSP10, DUSP12, EDA2R, EDN1, EDRF1, EEPD1,
EHD4, EID2B, EID3, EIF1AY, EIF2AK3, EIF2B2, EIF2B5, ELF3, ELF4, ELL3, ELMO3, EMC1, EMC3, EMC7, EMP3, ENOPH1, EPHX3, EREG, ERO1B, ESAM, ETF1, EXOSC2, EXOSC3, FAHD1, FAM120AOS,
FAM120C, FAM193A, FAM209B, FASTKD2, FBLIM1, FBXO42, FERMT2, FERMT3, FGF18, FGF21, FHL3, FJX1, FLCN, FLOT1, FLVCR2, FOXJ1, FST, FSTL3, FXR2, FYTTD1, GABPB1, GADD45A, GADD45B, GALNT2, GARIN4,
GCNA, GDF15, GFM2, GLB1L, GLIPR1, GLRX, GNAI1, GOSR2, GPAM, GPATCH1, GPHB5, GPN1, GPN3, GPR39, GPR83, GRAP, GSDME, GTF2IRD1, GTF3A, GTPBP2, H2BC21, HASPIN, HAUS2, HCAR3, HEG1,
HEMK2, HEXIM1, HID1, HINFP, HKDC1, HOXA2, HPS4, HSPA12A, HSPA14, IDH3A, IER2, IFNLR1, IFRD1, IGFBP1, IGHMBP2, IL11, IL18, IL4R, IL6R, INAVA, INHBE, INPP5D, INPPL1, INTS6, IQCC,
IRAK2, ITGAM, ITPKC, ITPR3, JAK1, JMJD1C, JMJD6, KATNA1, KBTBD4, KCTD11, KDM6B, KHDRBS3, KIF13A, KIF13B, KIFC3, KIN, KLHDC2, KLHDC7B, KLHL18, KLHL21, KMT2E, KPNA7, KRABD5, LAMB3, LANCL2,
LARP6, LETM2, LGALS4, LHX1, LMCD1, LPAR6, LPXN, LRCH1, LRIG2, LRP5L, LRRC37B, LRSAM1, LSM1, LTO1, LYRM1, MAB21L3, MAD2L1BP, MAFB, MAFF, MAP2K1, MAP3K14, MAP3K8, MAPKAPK5, MARCKS, MB21D2,
MBD1, MBIP, MDC1, MEAF6, MEAK7, MED6, MED8, MEPCE, METTL2A, METTL2B, METTL6, METTL9, MFSD1, MFSD11, MGAT2, MGMT, MISP, MIX23, MLH3, MMP19, MNMIP1, MOAP1, MOCOS, MOCS3, MOGAT3,
MORC2, MPP1, MPP3, MREG, MRM2, MROH6, MRPL15, MRPL45, MRPS10, MRPS5, MSH4, MTERF4, MTOR, MXD1, MYLK2, NAA20, NAGS, NANOS3, NCR3LG1, NDEL1, NDUFAF5, NDUFB3, NECAP1, NECAP2, NFATC2,
NFATC3, NFIL3, NFKBIA, NFRKB, NFU1, NGDN, NIFK, NMD3, NMT2, NOCT, NOP14, NPPB, NSA2, NSMCE2, NSUN6, ODR4, P2RX1, P2RY8, PABPC1L, PAFAH2, PAK1IP1, PAN2, PARP16, PAX6, PDCD10,
PELI1, PFKFB4, PGBD4, PGM3, PHF23, PIK3CD, PITRM1, PLAC8L1, PLEKHA7, PLEKHG3, PLEKHH2, PLIN2, PLXNA3, PLXNB1, PNLDC1, PNO1, POFUT4, POLH, POLR1E, POLR2D, POLR2M, POLR3D, POLR3F, PPCS, PPIL3,
PPIL4, PPP1R15A, PPP1R3C, PPP3CC, PRDM10, PRDM4, PRDM7, PREP, PRKAB2, PRKRA, PRXL2C, PSMA3, PSMC3IP, PSMD10, PSMG2, PSPC1, PTPN9, PTPRH, PTRH2, PUS10, PXDC1, QRICH2, R3HDML, RAB33B, RAB43,
RAB9A, RAE1, RALB, RAMAC, RAP1GAP2, RAPGEFL1, RASGRF1, RASSF1, RBM10, RBM24, RBM39, RCAN1, RCC1, RELB, REPS1, RGS20, RHOU, RIPK2, RMND1, RND1, RNF103, RNF115, RNF149, RNF185, RNF25,
RNF40, RP9, RPL22L1, RPL7L1, RPP14, RPP38, RPTOR, RRAD, RRP12, RRP8, RUSC2, S100A2, SBK2, SCN9A, SCUBE2, SEC14L1, SEC14L2, SERTAD1, SERTAD2, SERTAD3, SETD4, SH3BP4, SH3TC1, SIAH1, SIRAL1,
SIRT7, SLC12A7, SLC22A1, SLC22A15, SLC25A17, SLC27A4, SLC2A2, SLC30A10, SLC35E1, SLC35G2, SLC7A6OS, SLC9A8, SLFN5, SMOX, SMTN, SMYD2, SNAI1, SNAPC4, SNAPC5, SND1, SNX25, SOCS1, SOCS2, SPATA13, SPSB1,
SQOR, SRXN1, SS18L2, ST14, STARD5, STEAP2, STK10, STK16, STPG4, STX1A, SUB1, SUCLG2, SUPV3L1, SUSD1, TAB2, TAB3, TADA1, TADA2B, TARS1, TBC1D8, TCEA1, TCIM, TENT5A, TENT5B, TEP1,
TESK1, THAP3, THOC6, THUMPD2, TIMM17A, TMCO1, TMEM116, TMEM43, TMEM88, TMEM9B, TNFRSF12A, TNFRSF9, TNS4, TOB1, TOE1, TOP3A, TOP3B, TOX4, TPM1, TRA2A, TRIAP1, TRIM15, TRIP10, TRIP4, TRMT44,
TRNAU1AP, TRPV3, TSLIG2, TULP3, TUT7, TXNL4B, TYW1B, TYW5, UAP1L1, UBAP1, UCN2, UCP1, UNC13D, USP39, USP4, UTP11, UTP4, VHLL, VPS33A, VPS33B, WDFY2, WDR12, WDR25, WDR73, WIPI1,
WNT7B, WTAP, XPNPEP1, XRCC4, YEATS4, ZBTB9, ZCCHC17, ZDHHC14, ZDHHC6, ZFAT, ZMYM5, ZNF134, ZNF143, ZNF165, ZNF276, ZNF280A, ZNF319, ZNF335, ZNF343, ZNF37A, ZNF394, ZNF408, ZNF436, ZNF503, ZNF512B,
ZNF555, ZNF556, ZNF622, ZNF649, ZNF689, ZNF691, ZNF692, ZNF777, ZNF786, ZNF79, ZNF827, ZNFX1, ZPR1, ZSWIM3, ZSWIM6, ZXDC

Targets supported by Microarrays, PAR-CLIP (171):
AAR2, ABCC1, ABCC2, ABHD5, AGR2, AMBRA1, AOC2, AREL1, ARHGDIB, ARHGEF18, ARHGEF2, ASB6, ASH1L, ATF1, ATF3, ATF6, ATG14, ATOSB, AZIN1, BAG1, BAIAP2L1, BAMBI, BCAR1, BCL2L11, BCL2L13,
BLTP2, BTBD1, BTN2A1, C3orf38, CAB39, CBFB, CDCA2, CDKN1B, CDV3, CEP170B, CLDND1, CLMN, CNOT7, CNOT9, DCAF10, DCAF8, DDIT4, DIMT1, DNAH17, DUSP4, ELOA, ELP2, ERN1, ERRFI1, ESYT1,
ETS2, ETV3, EXOC7, FOXD1, FOXK2, FYRD1, GCLC, GOT1, GPBP1L1, GRPEL2, GTF3C4, HARS2, HBEGF, HJURP, HMGXB3, HSPB8, INPP1, IPMK, IRF1, JMY, KANSL2, KATNIP, KDM5C, LIMD1, LRIF1,
LRRC42, LSG1, MAFK, MAGI3, MARS2, MED18, MKRN2, MRPL1, MTRFR, NABP1, NCF2, NDE1, NDST1, NEDD9, NFKB2, NGRN, NOC2L, NR2C2, NRARP, ORC6, OTUD4, PAWR, PDGFB, PDPK1, PDPR,
PFKP, PHRF1, PLCG1, PLEKHA1, PLK3, PMM2, PNP, POC5, POLE, PPP1R15B, PROSER2, PSMD11, PVR, PYGM, RAF1, RASAL2, RGL1, RNF121, RTN4, SACK1G, SAR1B, SCYL3, SEC24C, SFN, SLC12A4,
SLC35F2, SLC39A14, SNIP1, SRP14, SRSF6, STK4, STRIP1, STX5, TAF7, TAOK2, TATDN2, TGIF1, THAP1, TIPARP, TLE1, TMEM150B, TMEM156, TNFAIP1, TNFRSF10D, TNRC6A, TOP1, TOR1B, TRIB3, TRIM11, TRIM25,
TRIM52, TRMT6, TTL, TUBA4A, TWNK, TXNDC11, UBC, UBE2D3, USP36, VPS45, WBP1L, WNK4, XPC, YTHDF1, ZFAND1, ZFP36L1, ZNF398, ZNF48, ZNF513, ZNF543, ZNF646

Targets supported by Microarrays, PAR-CLIP, RIP-Seq (10):
GTPBP4, NIP7, CCNL1, IST1, ATP13A3, NUAK2, WSB2, OGDH, FHL2, ZFAND5

Targets supported by Microarrays, PAR-CLIP, RNA-Seq (1):
- CRK (CRK proto-oncogene, adaptor protein)

Targets supported by Microarrays, PAR-CLIP, qCLASH (5):
- BTG2 (BTG anti-proliferation factor 2)
- DNAJA2 (DnaJ heat shock protein family (Hsp40) member A2)
- MCL1 (MCL1 apoptosis regulator, BCL2 family member)
- RRN3 (RNA polymerase I transcription factor RRN3)
- UBE2Q1 (ubiquitin conjugating enzyme E2 Q1)

Targets supported by Microarrays, RIP-Seq (11):
ATG16L1, CCN1, DDX31, EIF3D, ENTR1, MYC, PGS1, PRMT6, STYXL1, ZBTB2, ZNF3

Targets supported by Microarrays, RNA-Seq (3):
- CLIP1 (CAP-Gly domain containing linker protein 1)
- GET1 (guided entry of tail-anchored proteins factor 1)
- TAF13 (TATA-box binding protein associated factor 13)

Targets supported by Microarrays, qCLASH (8):
- BRD1 (bromodomain containing 1)
- SELENOS (selenoprotein S)
- MAT2A (methionine adenosyltransferase 2A)
- ZFP36 (ZFP36 zinc finger CCCH-type)
- DVL1 (dishevelled segment polarity protein 1)
- NAA30 (N-alpha-acetyltransferase 30, NatC catalytic subunit)
- ADGRE5 (adhesion G protein-coupled receptor E5)
- FOSL1 (FOS like 1, AP-1 transcription factor subunit)

Targets supported by PAR-CLIP (1017):
ABCC9, ABHD12, ABHD14A, ABHD17B, ABHD4, ABLIM1, ACACB, ACAT1, ACBD3, ACO2, ACSS2, ACTR1A, ADAM15, ADAM19, ADAMTSL2, ADCY1, ADPRH, ADRB2, ADSL, AEBP2, AGO1, AHNAK, AHRR, AKAP19, AKT1S1,
AKT2, ALDH16A1, ALDH1A3, ALDH3A2, ALDH3B1, ALDH5A1, ALG1, ALG11, ALK, ALS2, ALX1, ALYREF, AMMECR1, ANAPC1, ANAPC13, ANKRD13B, ANKRD42, ANKRD46, ANKS6, ANO6, ANPEP, AOC3, AP1B1, AP4E1, AP4S1,
APTX, ARF4, ARFGAP2, ARHGAP1, ARHGAP23, ARHGAP6, ARHGEF40, ARHGEF7, ARID1B, ARID3B, ARL10, ARL11, ARL6IP4, ARMC5, ARPIN, ASCC2, ATF6B, ATF7, ATP10A, ATP1B2, ATP5IF1, ATP5PB, ATP6V0B, ATP7B, ATP8B2,
ATRAID, ATXN7-1, B2M, B3GNT7, B4GALT3, B4GALT6, BABAM1, BABAM2, BAD, BAG2, BAG6, BAP1, BASP1, BET1L, BLCAP, BLOC1S6, BNIP1, BORCS6, BPNT2, BRINP2, C12orf76, C19orf12, C1GALT1, C1orf226, C1orf52,
C2orf69, C2orf76, C5orf22, C8orf33, CA13, CAMK2G, CAMKK2, CAMKMT, CASP3, CAV2, CAV3, CAVIN1, CBX2, CBX7, CBX8, CC2D1A, CCDC43, CCDC71L, CCDC85C, CCL22, CCND3, CCNE2, CCNF, CCNG2, CCNI2,
CCSAP, CD101, CD276, CD38, CD3E, CD69, CD74, CD84, CD86, CDADC1, CDC14B, CDC25B, CDC50B, CDC5L, CDCA5, CDCA7, CDH24, CDK1, CELF2, CENPC, CEP43, CFL1, CGAS, CHCHD2, CHLSN,
CHRNB1, CHST14, CHST6, CHST9, CIRBP, CKAP4, CKB, CLDN12, CLDN4, CLN6, CMBL, CMC2, CMTM3, CNDP2, CNOT12, CNOT2, CNOT4, CNPY3, COG6, COG8, COLEC12, COMMD4, COPRS, COPS6, COPS9,
COPZ1, CPNE1, CPSF2, CREBZF, CRELD2, CRTAP, CRTC1, CSF2RB, CSNK1G2, CSNK2A1, CSRP1, CSTF2T, CTCF, CTDSP1, CTSB, CTTN, CTU2, CUL7, CWC25, CXCL12, CXCL5, CXCL8, CXXC1, CXXC4, CYB561D1,
CYC1, CYTIP, DAB2, DAXX, DCAF16, DCAF6, DCAF7, DCTPP1, DDX11, DDX19A, DDX24, DDX39A, DDX49, DGLUCY, DHRS13, DHRS7B, DHX37, DIO2, DISP2, DMAC2, DMBX1, DMD, DNAJC9, DOCK10, DOCK6,
DOK3, DOP1A, DPH1, DPM2, DRAP1, DRC9, DSC2, DSG2, DTL, DUSP2, DUSP8, DVL3, DYNLT1, EAPP, EBNA1BP2, ECE1, EDARADD, EEF2K, EGLN3, EIF2AK2, EIF2D, EIF2S3, EIF3M, EIF4ENIF1, ELFN2,
ELK4, ELP5, EMB, EMC10, EML3, ENSA, ENSG00000270299, ENTPD1, ENTPD5, EOGT, EPN1, EPOP, EPS8, ERBB2, ERH, ERI1, ERI2, ESS2, ETV4, ETV6, F8, FADS3, FAM110A, FAM111A, FAM111B,
FAM162A, FAM169A, FAM171A2, FAM174A, FAM217B, FAM241A, FAM53C, FAM78A, FAM89B, FANCG, FARP2, FASN, FBXL2, FBXL6, FBXO8, FCSK, FDPS, FECH, FERRY3, FEZ2, FGFR1, FGFR3, FIGN, FIP1L1, FOXA1,
FOXJ2, FOXM1, FRMD4B, FSBP, FSCN1, FSTL5, FUCA1, FUS, G2E3, G6PD, GABARAPL1, GABRG1, GABRQ, GADD45GIP1, GAL, GALNS, GALNT5, GATAD1, GATD1, GCM1, GCNT4, GDI1, GEMIN8, GGA3, GHR,
GLIS2, GLRX3, GLRX5, GM2A, GMEB2, GMPPB, GNA11, GNAI2, GNL2, GNPAT, GNPDA1, GON4L, GORASP2, GPC4, GPN2, GPR15, GPR157, GPR63, GPT2, GRINA, GSE1, GTF2I, H2AC20, H2AZ1, H2BC18,
H4C8, HADHA, HAUS1, HAUS3, HBE1, HCN3, HDAC2, HDAC7, HDGF, HELB, HEYL, HGH1, HIRA, HLA-A, HLA-DRA, HLA-G, HMOX1, HNRNPA1L3, HNRNPH1, HNRNPU, HOXA10, HOXB5, HOXC10, HOXD9, HS6ST2,
HSD17B4, HSPA12B, HTR1E, ID4, IFI6, IKBIP, IL10RB, IL15RA, IL17RB, IL17RD, IL1B, IMP3, IMPDH2, INCENP, ING2, INHBA, INPP5K, INTS15, INTS9, IP6K1, IPO13, IPO4, IRF2BPL, IRF4, IRF6,
IRF9, IRGQ, ISY1, ITGA4, ITGAL, ITGB5, ITM2C, IVD, JADE3, JAGN1, JAZF1, JCAD, JCHAIN, KANK2, KAT5, KCNH6, KCNMB1, KCNN3, KCNS3, KCTD13, KCTD2, KCTD9, KDELR2, KDM4B, KHDRBS1,
KHNYN, KIAA0930, KIAA1671, KIF14, KIF22, KIFBP, KIFC1, KL, KLF13, KLF16, KLF2, KLHL22, KLHL28, KLHL9, KNL1, KPNA2, KRTCAP3, L1TD1, L2HGDH, LAGE3, LAMTOR1, LAT2, LDLRAD3, LDLRAD4, LGI3,
LINS1, LMAN2, LMBR1L, LMNB2, LRRC41, LRRC8D, LRRFIP1, LSM12, LSM2, LSM6, LTBP4, LUC7L2, MAGEA12, MAGEA3, MAGEA6, MALT1, MAP2K7, MAP3K13, MAPK8IP2, MARVELD1, MATN3, MAX, MAZ, MBP, MBTPS2,
MCCC2, MCFD2, MCM6, MCM7, MCM8, MCRIP2, MDFIC, MDH1, MDH2, MECP2, MED1, MED4, MEF2B, MEGF8, MEN1, METAP1D, METTL21A, METTL25B, MEX3A, MGAT4A, MGST1, MICA, MIMS2, MLF2, MMP10,
MMP9, MN1, MOB3B, MOK, MPC2, MPLKIP, MPZL1, MRPL11, MRPL19, MRPL32, MRPL49, MRPL54, MRPL58, MRPS18B, MRPS2, MRPS35, MS4A1, MST1R, MTAP, MTCL1, MTHFD2, MTHFD2L, MTHFR, MTMR11, MTSS2,
MUC16, MYEOV, MYORG, MYPOP, MYRF, MYSM1, N4BP1, NAA11, NAA40, NARS2, NBDY, NBL1, NCOA7, NCOR2, NCSTN, NDC80, NDRG3, NDUFA10, NDUFA11, NDUFA7, NDUFS2, NECTIN1, NEDD1, NEK2, NHEJ1,
NHSL1, NIBAN2, NIPAL1, NKIRAS2, NLGN2, NLRP2, NMU, NOA1, NOL10, NOMO2, NOPCHAP1, NPM3, NR2C2AP, NRG1, NSDHL, NUCLEOLIN, NUDCD1, NUDT16, NUDT22, NUP210, NUP58, NXPH4, NXT1, OAS2, OCA2,
OPA3, OPRM1, OPTN, ORMDL3, OSGEPL1, OSTM1, OTUD5, OXA1L, PABPC3, PAFAH1B2, PALM2, PANK2, PAQR6, PARP1, PARP14, PARP6, PATJ, PCBD1, PCDHB2, PCMTD2, PCTP, PDCD7, PDCL, PDE4A, PDE4D,
PDE4DIP, PDLIM7, PDP1, PELO, PEX19, PFDN2, PGBD1, PHF8, PHLDA3, PIGC, PIGH, PIGT, PIK3C2A, PIK3CA, PIK3R4, PINK1, PISD, PIWIL1, PKNOX1, PLD6, PLEC, PLEKHB2, PLEKHO2, PLK1, PLOD1,
PLOD3, PLP2, PLPP5, PLXNB3, PLXND1, PMF1-BGLAP, PNKD, PNMA5, POFUT1, POLD1, POLR1A, POLR1H, POLR2C, POLR3G, POP1, POPDC1, POR, POU2AF3, POU6F1, PPARG, PPHLN1, PPP1R13L, PPP1R37, PPP1R9B, PPP6C,
PRB3, PRCP, PRICKLE2, PRICKLE4, PRKX, PROSER3, PRPF18, PRPF38A, PRPSAP1, PRPSAP2, PRR15L, PSIP1, PSKH1, PSMD1, PSMF1, PSRC1, PTK7, PTOV1, PTPN18, PUF60, PUS1, PUS3, PWWP2A, PXN, RAB11B,
RAB35, RAB3D, RAB40C, RAC3, RAD50, RAD51AP1, RAD51B, RAD9A, RADX, RAET1L, RANBP10, RANBP6, RAP2C, RASEF, RASSF3, RAVER2, RBBP5, RBM17, RBM20, RBM28, RBM4, RBM8A, RBMS2, RBMX2, RBPMS2,
RCBTB1, RDM1, RDX, REEP3, RELT, RERE, RGP1, RGS1, RGS16, RHOA, RINT1, RIPK1, RNF182, RNF34, RNF38, RPGRIP1, RPL26L1, RPL27A, RPL28, RPL35A, RPL37, RPL37A, RPL38, RPL8, RPRD1B,
RPRD2, RPS13, RPS29, RRBP1, RTKN2, RTN3, RUNX3, RUVBL1, S100A16, S1PR2, SACK1A, SACK1H, SAFB2, SAMD10, SAMD5, SAMD9L, SAMSN1, SART1, SCAMP5, SCAP, SCIMP, SCNM1, SCNN1B, SDF4, SDR16C5,
SELENON, SEMA3A, SEMA3F, SEMA4B, SEMA4F, SENP3, SEPHS1, SEPHS2, SEPSECS, SERINC2, SERPINB5, SFSWAP, SFT2D3, SGO1, SH2D2A, SH3KBP1, SH3RF3, SHC1, SIK2, SIKE1, SIVA1, SKIDA1, SLC12A8, SLC12A9, SLC16A14,
SLC18A2, SLC1A4, SLC22A31, SLC25A19, SLC25A40, SLC25A44, SLC25A48, SLC29A2, SLC35A4, SLC35B2, SLC37A4, SLC38A10, SLC38A3, SLC39A7, SLC44A5, SLC52A2, SLC67A2, SLC6A8, SLC8B1, SLC9A1, SLC9A3, SMCO4, SMG6, SMG9, SMIM15,
SNAPC2, SNRK, SNRPA, SNRPB2, SNRPD3, SNX17, SNX5, SNX8, SOX5, SP6, SP8, SPAG5, SPATA24, SPHK1, SPINT2, SQSTM1, SRGAP2C, SRP19, SRPRA, SSBP3, SSX3, STAMBP, STAT6, STC2, STEAP1,
STING1, STK11IP, STK26, STK35, STMN3, STMP1, SUMO3, SUN2, SURF6, SUSD2, SUV39H2, SWAP70, SYMPK, SYNJ2BP, SYS1, SYT14, SYVN1, SZRD1, TACC1, TAF5L, TAGAP, TAP2, TAPBP, TARDBP, TASP1,
TBC1D10B, TBC1D20, TBC1D4, TBC1D5, TBCB, TBKBP1, TBL2, TCF20, TCF4, TCFL5, TCP11L2, TEAD3, TEC, TECR, TEFM, TET1, TEX19, TFAP2A, TFIP11, TGM2, THAP11, THAP5, THEM6, THUMPD1, TIGAR,
TIGD2, TK2, TLE3, TMA16, TMBIM6, TMEM101, TMEM109, TMEM132A, TMEM134, TMEM138, TMEM145, TMEM154, TMEM184B, TMEM203, TMEM209, TMEM218, TMEM232, TMEM254, TMEM41A, TMEM59, TMEM64, TMEM74, TMOD3, TMPRSS2, TMTC1,
TNC, TNFRSF17, TNRC6C, TOMM6, TONSL, TP53, TP53I11, TPCN1, TPCN2, TPD52, TPGS2, TPX2, TRAF3, TRAF4, TRAPPC3, TRAPPC6B, TRIM24, TRIM56, TRIM6, TRIM71, TRIP11, TRIP6, TRIQK, TSC22D4, TSEN15,
TSEN34, TSLIG3C, TSN, TSPAN18, TSPAN3, TTC14, TTC5, TUSC2, UAP1, UBB, UBQLN4, UBXN2A, UBXN2B, UFL1, UGT8, ULK3, ULK4, UNC5B, UNG, UQCC4, UQCRB, USF1, USF3, USH1G, USP16,
USP5, UVRAG, VAMP3, VCF1, VCF2, VCL, VGLL3, VGLL4, VPS18, VRTN, VSIG10L, WDR11, WDR55, WDR6, WDR76, WDTC1, WIZ, WRNIP1, XRRA1, YBX2, YIPF3, YIPF6, ZBED1, ZBED3, ZBED5,
ZBTB21, ZBTB25, ZBTB38, ZC3H3, ZC3HAV1, ZCCHC9, ZDHHC24, ZDHHC4, ZFYVE26, ZGRF1, ZKSCAN2, ZNF12, ZNF2, ZNF226, ZNF263, ZNF316, ZNF318, ZNF33A, ZNF347, ZNF41, ZNF430, ZNF451, ZNF557, ZNF561, ZNF595,
ZNF614, ZNF626, ZNF628, ZNF664, ZNF678, ZNF680, ZNF717, ZNF740, ZNF766, ZNF774, ZNF791, ZP4, ZSCAN2, ZSCAN20, ZSCAN21, ZXDB, ZYG11A

Targets supported by PAR-CLIP, RIP-Seq (25):
- AKAP1 (A-kinase anchoring protein 1)
- APEX1 (apurinic/apyrimidinic endodeoxyribonuclease 1)
- ATP5PD (ATP synthase peripheral stalk subunit d)
- B4GALT1 (beta-1,4-galactosyltransferase 1)
- BANF1 (barrier to autointegration nuclear assembly factor 1)
- CDCA7L (cell division cycle associated 7 like)
- CKLF (chemokine like factor)
- COX6A1 (cytochrome c oxidase subunit 6A1)
- DONSON (DNA replication fork stabilization factor DONSON)
- GRAMD1B (GRAM domain containing 1B)
- IER5L (immediate early response 5 like)
- KTI12 (KTI12 chromatin associated homolog)
- MGST3 (microsomal glutathione S-transferase 3)
- MMGT1 (membrane magnesium transporter 1)
- P4HB (prolyl 4-hydroxylase subunit beta)
- PIGM (phosphatidylinositol glycan anchor biosynthesis class M)
- RPL15 (ribosomal protein L15)
- RPN1 (ribophorin I)
- SLC48A1 (solute carrier family 48 member 1)
- SSR1 (signal sequence receptor subunit 1)
- TARS2 (threonyl-tRNA synthetase 2, mitochondrial)
- TMEM70 (transmembrane protein 70)
- TOMM5 (translocase of outer mitochondrial membrane 5)
- ZNF124 (zinc finger protein 124)
- ZNF217 (zinc finger protein 217)

Targets supported by PAR-CLIP, RIP-Seq, RNA-Seq (2):
LEPROTL1, URM1

Targets supported by PAR-CLIP, RIP-Seq, qCLASH (1):
- RNPS1 (RNA binding protein with serine rich domain 1)

Targets supported by PAR-CLIP, RNA-Seq (4):
- GOLT1B (golgi transport 1B)
- IFT43 (intraflagellar transport 43)
- ANKRD27 (ankyrin repeat domain 27)
- DNAJC12 (DnaJ heat shock protein family (Hsp40) member C12)

Targets supported by PAR-CLIP, RNA-Seq, qCLASH (1):
- OSTC (oligosaccharyltransferase complex non-catalytic subunit)

Targets supported by PAR-CLIP, qCLASH (12):
MACROD2, TICRR, HROB, KRT18, SKP2, BUD23, MTREX, CNN2, DAZAP2, PFN1, CDC42BPA, TTYH3

Targets supported by RIP-Seq (71):
EIF1 TINAGL1 STOML2 BLOC1S1 CTDNEP1 PIGP IL6 NASP PEF1 IGFBP3 MAP2K3 NPTX1 DDT CHST3 CGGBP1 ZNRF2 PSMG3 BCAT2 HMGN1 DCTN3 NUTF2 CD9 TIMM10 FTH1 ALDOA
ELMO2 C9orf85 RABGEF1 RPS12 TNFAIP2 SAFB LIPT2 NOP58 FMC1-LUC7L2 RCL1 NUDT5 MTMR14 SCYL1 PIR ZNF200 RAB7A METTL17 AGBL5 FSTL4 ALDH1B1 SLC15A4 RPL9 CETN3 HNRNPUL2 NDUFB2
MEMO1 MRPL4 ARRDC1-AS1 ATPSCKMT PDE2A ZBTB35 CMC1 NMRAL1 PPP4C MESD RRP7A PCSK9 DOLPP1 PRPF19 RPS6KA1 TYW2 TNIP1 ZC3HAV1L LYPLA2 HSPA5 NDUFS3

Targets supported by RIP-Seq, qCLASH (2):
ETHE1, FTL

Targets supported by RNA-Seq (16):
- API5 (apoptosis inhibitor 5)
- ARFIP1 (ARF interacting protein 1)
- ASF1A (anti-silencing function 1A histone chaperone)
- BET1 (Bet1 golgi vesicular membrane trafficking protein)
- CCNG1 (cyclin G1)
- CGA (glycoprotein hormones, alpha polypeptide)
- FKBP14 (FKBP prolyl isomerase 14)
- H2BC26 (H2B clustered histone 26)
- H3C13 (H3 clustered histone 13)
- HES7 (hes family bHLH transcription factor 7)
- MFAP3 (microfibril associated protein 3)
- NREP (neuronal regeneration related protein)
- SCOC (short coiled-coil protein)
- TDG (thymine DNA glycosylase)
- TEAD2 (TEA domain transcription factor 2)
- ZNF587B (zinc finger protein 587B)

Targets supported by qCLASH (60):
MT2A RAB40B MALL SNRNP40 PLCG2 PRPS2 MT-ND1 REEP4 RGPD5 RPL5 FKBP1A PHF19 H4C5 ALDH2 ZNF354B TXLNG SEPTIN9 MT-CO2 EPG5 PPIL1 PLA2G4F FPGT-TNNI3K TYMP COLGALT1 PIF1
TMEM54 COX5A EIF4B H2BC8 MT-ND5 HSP90AA1 ITGB4 SPCS1 HIC1 BRK1 ANO2 RIMBP3 PHKG2 INSR SZT2 MT-ND4L USP12 H4C1 MT-ATP6 MT-ND2 INTS4 MT-CO1 TAF5 LYZ MT-CO3
CCDC9B IGBP1 PSMB5 ZNF107 SMPDL3B AP2S1 LRRK1 HMGN2 VIM RPS28
